frontotemporal lobar degeneration
Homo sapiens, Harmonizome dataset GAD Gene-Disease Associations

A basal ganglia disease characterized by progressive neuronal loss predominantly involving the frontal and/or temporal lobes of the brain resulting in a gradual and progressive decline in behavior or language. (Human Disease Ontology, DOID_9255)

Set type: disease
Association: gene-disease associations curated from genetic association studies
Measurement: genetic association by data aggregation from genome-wide association and other genetic association studies

Genes (11):
APOE, GRN, TARDBP, UBAP1, CHMP2B, UBAP2, KIF24, TMEM106B, SORT1, MAPT, CST3
